Curated Gene Ontology annotations of one organism
Evidence codes: ISS sequence or structural similarity

cytoskeleton (cellular component, GO:0005856)
- A0A097A2B8 (Beta-actin): located in, ISS

dense body (cellular component, GO:0097433)
- A0A097A2B8: located in, ISS

focal adhesion (cellular component, GO:0005925)
- A0A097A2B8: located in, ISS

plasma membrane (cellular component, GO:0005886)
- A0A097A2B8: located in, ISS

Organism: Rhodeus uyekii
